skn-1 (BZIP domain-containing protein;Protein skinhead-1) (part 2 of 6)
Caenorhabditis elegans, TF2DNA, genes with a predicted binding site upstream

Predicted targets, continued:
clec-257, clec-258, clec-259, clec-26, clec-261, clec-262, clec-263, clec-264, clec-265, clec-27, clec-28, clec-29, clec-3, clec-31, clec-32, clec-33, clec-35, clec-36, clec-37, clec-39, clec-4, clec-40, clec-41, clec-42, clec-43,
clec-44, clec-45, clec-46, clec-47, clec-48, clec-5, clec-51, clec-52, clec-53, clec-54, clec-55, clec-56, clec-57, clec-58, clec-59, clec-6, clec-60, clec-61, clec-62, clec-63, clec-64, clec-65, clec-66, clec-67, clec-68,
clec-69, clec-7, clec-70, clec-71, clec-72, clec-73, clec-74, clec-75, clec-76, clec-78, clec-79, clec-80, clec-82, clec-83, clec-84, clec-86, clec-88, clec-9, clec-90, clec-91, clec-92, clec-93, clec-94, clec-95, clec-96,
clec-97, clec-99, clh-1, clh-2, clh-3, clh-4, clh-5, clh-6, clhm-1, clic-1, clik-1, clik-2, clik-3, clk-1, clk-2, cln-3.1, cln-3.2, cln-3.3, clp-10, clp-2, clp-3, clp-4, clp-7, clp-8, clp-9,
clpf-1, clpr-1, clpr-2, clpr-3, clpr-4, clr-1, cls-1, cls-2, cls-3, clsp-1, clu-1, clx-1, cmd-1, cmk-1, cmt-1, cmtr-1, cmtr-2, cnc-10, cnc-11, cnc-2, cnc-3, cnc-4, cnc-5, cnc-6, cnc-7,
cnc-8, cnc-9, cnd-1, cnep-1, cng-1, cng-2, cng-3, cni-1, cnnm-1, cnnm-2, cnnm-4, cnnm-5, cnp-2, cnp-3, cnt-2, cnx-1, coa-3, coa-5, coa-6, coel-1, cof-2, cog-1, cogc-1, cogc-2, cogc-3,
cogc-4, cogc-5, cogc-6, cogc-8, coh-1, coh-3, coh-4, col-10, col-101, col-103, col-105, col-106, col-108, col-109, col-110, col-111, col-114, col-115, col-117, col-118, col-119, col-12, col-120, col-122, col-124,
col-125, col-126, col-127, col-129, col-13, col-131, col-132, col-133, col-135, col-137, col-138, col-139, col-14, col-140, col-141, col-142, col-143, col-144, col-145, col-146, col-147, col-148, col-149, col-150, col-151,
col-152, col-153, col-155, col-156, col-157, col-158, col-159, col-161, col-162, col-163, col-164, col-165, col-166, col-167, col-168, col-169, col-17, col-170, col-172, col-174, col-176, col-177, col-178, col-181, col-182,
col-183, col-184, col-185, col-187, col-19, col-2, col-20, col-3, col-33, col-34, col-35, col-36, col-39, col-40, col-41, col-43, col-44, col-46, col-47, col-48, col-49, col-51, col-52, col-53, col-54,
col-56, col-58, col-60, col-61, col-62, col-63, col-64, col-68, col-69, col-7, col-71, col-72, col-75, col-76, col-78, col-8, col-80, col-81, col-83, col-84, col-85, col-88, col-89, col-9, col-90,
col-91, col-92, col-95, col-96, com-1, comp-1, comt-1, comt-2, comt-3, comt-5, copb-1, copd-1, cope-1, copg-1, copz-1, coq-1, coq-2, coq-3, coq-4, coq-5, cor-1, cosa-1, cox-10, cox-11, cox-14,
cox-17, cox-18, cox-19, cox-4, cox-5A, cox-5B, cox-6A, cox-6B, cox-6C, cox-7C, cpb-1, cpb-2, cpb-3, cpd-1, cpd-2, cpf-2, cpg-1, cpg-18, cpg-19, cpg-2, cpg-20, cpg-22, cpg-23, cpg-24, cpg-3,
cpg-4, cpg-7, cpi-1, cpin-1, cpl-1, cpn-1, cpn-2, cpn-3, cpn-4, cpna-1, cpna-2, cpna-3, cpna-4, cpna-5, cpr-3, cpr-5, cpr-8, cps-6, cpsf-1, cpsf-2, cpsf-3, cpsf-4, cpt-1, cpt-2, cpt-4,
cpt-5, cpt-6, cpx-1, cpx-2, cpz-2, cra-1, crb-1, crb-3, crh-1, crh-2, cri-1, cri-2, cri-3, crim-1, crld-1, crls-1, crmb-1, crml-1, crn-1, crn-2, crn-3, crn-5, crn-6, cror-1, cror-2,
crp-1, crtc-1, csa-1, csb-1, csc-1, csk-1, csn-1, csn-2, csn-3, csn-5, csn-6, csp-2, csp-3, csq-1, csr-1, cst-1, ctbp-1, ctdh-1, cTel3X.1, ctf-18, ctf-4, ctf-8, ctg-1, ctg-2, cth-1,
cth-2, ctn-1, ctnb-1, ctns-1, ctps-1, ctr-9, cts-1, ctsa-1.1, ctsa-1.2, ctsa-2, ctsa-3.1, ctsa-3.2, ctsa-4.1, ctsa-4.2, cua-1, cubn-1, cuc-1, cul-1, cul-2, cul-3, cul-4, cup-16, cup-2, cup-4, cup-5,
cus-2, cut-1, cut-2, cut-3, cut-5, cut-6, cutc-1, cuti-1, cutl-1, cutl-10, cutl-11, cutl-12, cutl-13, cutl-14, cutl-15, cutl-17, cutl-18, cutl-19, cutl-2, cutl-20, cutl-21, cutl-22, cutl-23, cutl-24, cutl-26,
cutl-27, cutl-28, cutl-29, cutl-3, cutl-4, cutl-5, cutl-6, cutl-7, cutl-8, cutl-9, cwc-15, cwf-19L1, cwn-1, cwn-2, cwp-1, cwp-4, cwp-5, cya-1, cya-2, cyb-1, cyb-2.1, cyb-2.2, cyb-3, cyc-1, cyc-2.1,
cyc-2.2, cyd-1, cye-1, cyh-1, cyk-1, cyk-3, cyk-4, cylc-2, cyn-10, cyn-12, cyn-16, cyn-17, cyn-2, cyn-4, cyn-6, cyn-7, cyn-8, cyn-9, cyp-13A1, cyp-13A10, cyp-13A11, cyp-13A12, cyp-13A2, cyp-13A3, cyp-13A4,
cyp-13A5, cyp-13A6, cyp-13A7, cyp-13A8, cyp-13B2, cyp-14A2, cyp-14A3, cyp-14A4, cyp-14A5, cyp-23A1, cyp-25A1, cyp-25A2, cyp-25A3, cyp-25A5, cyp-25A6, cyp-29A2, cyp-29A3, cyp-29A4, cyp-31A2, cyp-31A3, cyp-31A5, cyp-32A1, cyp-32B1, cyp-33A1, cyp-33C1,
cyp-33C11, cyp-33C12, cyp-33C3, cyp-33C4, cyp-33C5, cyp-33C6, cyp-33C7, cyp-33C8, cyp-33C9, cyp-33D1, cyp-33D3, cyp-33E1, cyp-33E2, cyp-33E3, cyp-34A1, cyp-34A10, cyp-34A2, cyp-34A5, cyp-34A6, cyp-35A1, cyp-35A2, cyp-35A3, cyp-35A4, cyp-35B1, cyp-35B2,
cyp-35B3, cyp-35C1, cyp-35D1, cyp-36A1, cyp-42A1, cyp-43A1, cyp-44A1, cysl-1, cysl-2, cysl-3, cysl-4, cytb-5.1, cytb-5.2, cyts-1, cyy-1, czw-1, D1005.4, D1005.5, D1007.10, D1007.15, D1007.3, D1007.4, D1007.8, D1007.9, D1014.2,
D1014.4, D1022.2, D1022.3, D1022.4, D1022.5, D1022.9, D1025.1, D1025.10, D1025.11, D1037.1, D1044.1, D1044.4, D1044.5, D1044.7, D1046.16, D1046.2, D1046.4, D1053.3, D1053.4, D1054.10, D1054.18, D1054.19, D1054.5, D1054.8, D1065.3,
D1069.3, D1079.1, D1081.11, D1081.12, D1081.3, D1081.4, D1081.5, D1081.6, D1086.1, D1086.10, D1086.11, D1086.19, D1086.2, D1086.3, D1086.5, D1086.6, D1086.7, D1086.8, D1086.9, D2005.1, D2005.3, D2005.6, D2005.7, D2007.1, D2007.2,
D2007.3, D2021.4, D2023.1, D2023.3, D2023.4, D2023.6, D2024.10, D2024.4, D2024.5, D2030.11, D2030.12, D2030.2, D2030.3, D2030.7, D2030.8, D2045.5, D2045.7, D2045.9, D2062.13, D2062.4, D2062.5, D2063.1, D2085.7, D2092.10, D2092.4,
D2096.11, D2096.12, D2096.13, D2096.5, D2096.7, dab-1, dac-1, daf-1, daf-10, daf-11, daf-12, daf-14, daf-15, daf-16, daf-18, daf-2, daf-22, daf-25, daf-28, daf-3, daf-31, daf-36, daf-38, daf-4, daf-41,
daf-42, daf-6, daf-7, daf-8, daf-9, dagl-2, damt-1, dao-3, dao-4, dap-1, dap-3, dapk-1, dars-1, dars-2, dat-1, daz-1, dbd-10, dbd-11, dbd-12, dbd-13, dbd-14, dbd-15, dbd-16, dbd-18, dbd-19,
dbd-2, dbd-20, dbd-3, dbd-4, dbd-6, dbd-7, dbd-8, dbd-9, dbl-1, dbn-1, dbr-1, dbt-1, dcap-2, dcar-1, dcn-1, dcr-1, dct-1, dct-10, dct-11, dct-12, dct-13, dct-14, dct-15, dct-17, dct-18,
dct-19, dct-6, dct-7, dct-8, dct-9, ddb-1, ddi-1, ddl-3, ddn-1, ddn-2, ddo-1, ddo-2, ddo-3, ddp-1, ddr-1, ddr-2, ddx-10, ddx-17, ddx-19, ddx-23, ddx-27, ddx-35, ddx-46, ddx-52, deb-1,
dec-7, decr-1.1, decr-1.2, decr-1.3, deg-1, degl-1, degl-2, degt-1, del-1, del-2, del-3, del-4, del-5, del-6, del-8, del-9, delm-1, delm-2, denn-4, dep-1, deps-1, des-2, dex-1, dgat-2, dgk-3,
dgk-5, dgn-2, dgs-1, dgtr-1, DH11.2, DH11.5, dhc-1, dhc-3, dhcr-24, dhfr-1, dhgd-1, dhhc-1, dhhc-10, dhhc-11, dhhc-12, dhhc-14, dhhc-2, dhhc-3, dhhc-4, dhhc-6, dhhc-7, dhhc-8, dhod-1, dhp-1, dhp-2,
dhps-1, dhrs-4, dhs-1, dhs-11, dhs-12, dhs-16, dhs-17, dhs-18, dhs-19, dhs-20, dhs-21, dhs-22, dhs-23, dhs-24, dhs-25, dhs-26, dhs-28, dhs-3, dhs-30, dhs-31, dhs-4, dhs-8, dhs-9, dhsl-4, dib-1,
did-2, die-1, dig-1, din-1, dip-2, dis-3, dkc-1, dkf-1, dkf-2, dlat-1, dlat-2, dlc-2, dlc-4, dlc-5, dlc-6, dld-1, dlg-1, dlhd-1, dli-1, dlk-1, dlst-1, dma-1, dmd-10, dmd-4, dmd-6,
dmd-9, dml-1, dmsr-1, dmsr-10, dmsr-11, dmsr-12, dmsr-14, dmsr-15, dmsr-16, dmsr-2, dmsr-3, dmsr-4, dmsr-5, dmsr-6, dmsr-7, dmsr-8, dna-2, dnbp-1, dnc-1, dnc-2, dnc-5, dnc-6, dnj-1, dnj-10, dnj-11,
dnj-12, dnj-13, dnj-14, dnj-15, dnj-16, dnj-17, dnj-18, dnj-2, dnj-21, dnj-22, dnj-23, dnj-24, dnj-25, dnj-27, dnj-28, dnj-29, dnj-3, dnj-30, dnj-4, dnj-5, dnj-8, dnj-9, dnpp-1, dnsn-1, dock-11,
dod-17, dod-19, dod-20, dod-21, dod-22, dod-23, dod-3, dod-6, dog-1, dohh-1, dolk-1, dom-3, dop-3, dop-4, dop-5, dop-6, dos-1, dos-2, dos-3, dot-1.3, dot-1.4, dot-1.5, doxa-1, dpf-1, dpf-2,
dpf-3, dpf-4, dpf-6, dpf-7, dpff-1, dph-1, dph-3, dph-5, dpl-1, dpm-1, dpm-3, dpr-1, dpsm-1, dpt-1, dpy-10, dpy-11, dpy-14, dpy-17, dpy-19, dpy-2, dpy-20, dpy-21, dpy-22, dpy-23, dpy-27,
dpy-28, dpy-30, dpy-31, dpy-4, dpy-5, dpy-6, dpy-8, dpy-9, dpyd-1, drag-1, drap-1, drd-1, drd-10, drd-5, drd-50, dre-1, drh-1, drh-3, drl-1, dro-1, droe-4, droe-8, drp-1, drr-1, drr-2,
drsh-1, dsb-1, dsb-3, dsbn-1, dsc-1, dscc-1, dsh-1, dsh-2, dsl-3, dsl-4, dsl-5, dsl-7, duo-1, duo-3, duox-2, dur-1, dus-2, dut-1, duxl-1, dve-1, dxbp-1, dyb-1, dyc-1, dyci-1, dyf-11,
dyf-13, dyf-19, dyf-2, dyf-3, dyf-4, dyf-5, dyf-6, dyf-7, dyla-1, dylt-1, dylt-2, dyn-1, dyrb-1, dys-1, dzpr-1, E01A2.8, E01B7.2, E01G4.5, E01G4.6, E01G6.2, E02A10.3, E02A10.5, E02C12.10, E02C12.11, E02C12.12,
E02C12.6, E02C12.8, E02C12.9, E02D9.1, E02H1.5, E02H1.6, E02H4.2, E02H4.4, E02H4.7, E02H9.1, E02H9.2, E02H9.3, E02H9.7, E02H9.9, E03G2.1, E03H12.4, E03H12.5, E03H12.7, E03H12.9, E03H4.11, E03H4.2, E03H4.3, E03H4.8, E04A4.3, E04D5.4,
E04F6.10, E04F6.12, E04F6.4, E04F6.6, E04F6.9, eaf-1, eak-3, eak-4, eak-6, eak-7, eakr-1, eakr-2, ears-1, ears-2, eas-1, eat-16, eat-17, eat-18, eat-2, eat-20, eat-3, eat-4, eat-5, eat-6, ebax-1,
ebp-2, ebp-3, ech-1.1, ech-1.2, ech-2, ech-3, ech-4, ech-5, ech-6, ech-7, ech-8, ech-9, eco-1, ecps-1, ecps-2, ect-2, edc-3, edg-1, eea-1, EEED8.12, EEED8.13, EEED8.15, EEED8.3, eef-1A.2, eef-1B.1,
eef-1B.2, eef-1G, eef-2, eel-1, eelo-1, eelo-2, efa-6, efhc-1, efhd-1, efk-1, efl-3, efn-2, efn-3, efn-4, efr-3, efsc-1, eftu-2, egal-1, EGAP1.1, EGAP2.1, EGAP2.2, EGAP5.1, EGAP9.3, egas-1, egas-2,
egas-3, egas-4, egc-1, egc-2, egc-3, egg-1, egg-2, egg-3, egg-4, egg-5, egl-10, egl-13, egl-15, egl-17, egl-18, egl-20, egl-23, egl-26, egl-27, egl-3, egl-36, egl-4, egl-43, egl-44, egl-45,
egl-46, egl-47, egl-5, egl-6, egl-8, egl-9, egli-1, ego-1, ego-2, egrh-2, ehbp-1, ehn-3, ehs-1, eif-1, eif-1.A, eif-2A, eif-2alpha, eif-2Balpha, eif-2Bdelta, eif-2beta, eif-2D, eif-2gamma, eif-3.B, eif-3.C, eif-3.D,
eif-3.G, eif-3.H, eif-3.I, eif-3.J, eif-3.K, eif-4A3, eif-6, ekl-1, ekl-5, ekl-6, ekl-7, elac-2, elb-1, elc-1, elf-1, elk-2, ell-1, elli-1, elmd-1, elo-1, elo-2, elo-3, elo-4, elo-5, elo-6,
elo-7, elof-1, elp-1, elpc-1, elpc-2, elpc-3, elpc-4, elt-1, elt-2, elt-3, elt-6, elt-7, emb-27, emb-30, emb-4, emb-5, emb-8, emb-9, emc-1, emc-3, emc-5, emc-6, eme-1, emg-1, emr-1,
emre-1, end-1, end-3, endu-1, endu-2, enee-1, eng-1, enol-1, enpl-1, enpp-1, ensa-1, ensh-1, ent-1, ent-2, ent-3, ent-4, ent-6, ent-7, enu-3.1, enu-3.2, enu-3.3, enu-3.5, enu-3.6, eol-1, eor-1,
eor-2, epac-1, epg-2, epg-3, epg-4, epg-5, epg-6, epg-7, epg-8, epg-9, epi-1, epic-1, epic-3, eppl-1, eps-8, ept-1, era-1, eral-1, ercc-1, erd-2.1, erd-2.2, erfa-1, erg-28, ergi-1, ergi-3,
erh-1, erh-2, eri-1, eri-12, eri-3, eri-5, eri-6, eri-7, eri-9, erl-1, erm-1, ero-1, erp-44.1, erp-44.2, erp-44.3, ess-2, etc-1, etfa-1, etfb-1, etfr-1, ets-10, ets-4, ets-5, ets-6, ets-8,
eva-1, evl-14, evl-18, exc-1, exc-12, exc-14, exc-15, exc-5, exc-7, exh-1, exl-1, exo-1, exo-3, exoc-7, exos-1, exos-2, exos-3, exos-4.1, exos-4.2, exos-7, exos-8, exos-9, exp-1, exp-2, eya-1,
eyg-1, F01D4.5, F01D5.1, F01D5.10, F01D5.3, F01D5.5, F01D5.6, F01D5.7, F01D5.8, F01E11.17, F01E11.3, F01F1.11, F01F1.2, F01F1.3, F01G10.10, F01G10.4, F01G10.5, F01G10.6, F01G10.9, F01G12.1, F01G12.18, F01G4.4, F01G4.6, F02A9.1, F02A9.7,
F02C12.1, F02C12.2, F02C9.1, F02C9.2, F02D10.3, F02D10.6, F02D8.1, F02D8.4, F02D8.9, F02E11.3, F02E11.7, F02E8.4, F02E9.1, F02E9.10, F02E9.3, F02E9.5, F02E9.7, F02H6.3, F02H6.4, F02H6.7, F02H6.71, F07A11.1, F07A11.4, F07A11.5, F07A5.4,
F07B10.4, F07B10.7, F07B7.1, F07B7.13, F07B7.14, F07B7.2, F07B7.8, F07C3.16, F07C3.3, F07C3.9, F07C4.10, F07C4.6, F07C6.2, F07C6.4, F07C6.6, F07D3.3, F07E5.12, F07E5.4, F07E5.5, F07E5.7, F07E5.8, F07F6.1, F07F6.2, F07G11.1, F07G11.7,
F07G6.10, F07G6.2, F07G6.3, F07G6.8, F07G6.9, F07H5.10, F07H5.13, F07H5.7, F08A7.1, F08A8.5, F08A8.8, F08B12.4, F08B4.3, F08B6.1, F08C6.5, F08D12.2, F08D12.3, F08D12.4, F08D12.7, F08F1.3, F08F1.4, F08F1.9, F08F3.1, F08F3.4, F08F3.6,
F08F3.8, F08F8.10, F08F8.6, F08F8.7, F08F8.9, F08G12.1, F08G12.11, F08G12.3, F08G12.5, F08G2.5, F08G2.7, F08G2.8, F08G5.3, F08H9.2, F09A5.2, F09A5.3, F09B12.3, F09B12.5, F09B12.7, F09B9.5, F09C11.1, F09C12.2, F09C12.8, F09C6.10, F09C6.11,
F09C6.12, F09C6.13, F09C6.14, F09C6.15, F09C6.16, F09C6.3, F09C8.1, F09C8.2, F09E10.1, F09E10.6, F09E10.7, F09E5.11, F09E5.12, F09E5.3, F09E5.8, F09F7.5, F09F7.6, F09F9.1, F09F9.3, F09F9.5, F09G2.1, F09G2.2, F09G2.8, F09G8.10, F09G8.5,
F10A3.11, F10A3.16, F10A3.17, F10A3.4, F10B5.2, F10C1.3, F10C1.8, F10C1.9, F10C2.3, F10C2.5, F10C2.7, F10D11.2, F10D11.4, F10D11.5, F10D11.6, F10D2.10, F10D2.12, F10D7.4, F10D7.5, F10E7.1, F10E7.11, F10E7.2, F10E7.3, F10E7.5, F10E7.6,
F10E7.9, F10E9.1, F10E9.10, F10E9.12, F10E9.2, F10E9.3, F10E9.5, F10E9.7, F10G2.1, F10G2.2, F10G2.4, F10G7.12, F10G7.5, F10G7.6, F10G7.9, F10G8.2, F10G8.9, F11A1.2, F11A10.5, F11A5.13, F11A5.15, F11A5.16, F11A5.17, F11A5.5, F11A5.6,
F11A5.9, F11A6.15, F11C1.1, F11C1.10, F11C1.4, F11C1.7, F11C1.9, F11C7.6, F11D11.21, F11D11.3, F11D11.4, F11D11.6, F11D5.1, F11D5.5, F11D5.6, F11E6.10, F11E6.11, F11E6.6, F11E6.8, F11E6.9, F11F1.1, F11F1.8, F11G11.13, F11G11.14, F11G11.4,
F11G11.5, F12A10.1, F12A10.6, F12A10.8, F12A10.9, F12D9.2, F12E12.1, F12E12.6, F12F6.1, F12F6.2, F12F6.8, F13A2.1, F13A2.10, F13A2.2, F13A2.4, F13A2.6, F13A7.12, F13A7.7, F13B12.2, F13B12.3, F13B12.6, F13B6.1, F13B6.2, F13B9.2, F13C5.1,
F13C5.2, F13C5.3, F13D11.3, F13D11.4, F13D12.10, F13D12.3, F13D12.5, F13D12.8, F13D2.1, F13E6.1, F13E9.11, F13E9.13, F13E9.16, F13E9.19, F13E9.5, F13E9.9, F13G3.10, F13G3.6, F13G3.7, F13H10.1, F13H10.3, F13H10.5, F13H10.6, F13H10.8, F13H10.9,
F13H6.4, F13H8.1, F13H8.11, F13H8.12, F13H8.3, F13H8.8, F14B4.1, F14B6.2, F14B6.3, F14B6.4, F14B6.6, F14B8.4, F14D2.14, F14D2.15, F14D2.5, F14D2.7, F14D2.8, F14D7.1, F14D7.12, F14D7.14, F14D7.18, F14D7.2, F14D7.3, F14D7.6, F14D7.8,
F14D7.9, F14E5.2, F14E5.8, F14F3.4, F14F3.5, F14F7.4, F14F7.5, F14F7.7, F14F8.14, F14F8.8, F14F8.9, F14F9.2, F14F9.3, F14F9.4, F14F9.5, F14F9.6, F14H12.17, F14H12.2, F14H12.3, F14H12.7, F14H12.8, F14H3.12, F14H3.14, F14H3.15, F14H3.3,
F14H3.4, F14H3.6, F14H3.9, F14H8.8, F15A4.2, F15A8.1, F15B10.3, F15B9.11, F15B9.6, F15B9.8, F15D3.4, F15D3.5, F15D3.9, F15D4.4, F15D4.5, F15D4.6, F15E6.10, F15E6.4, F15E6.5, F15E6.6, F15E6.9, F15G9.1, F15G9.2, F15G9.3, F15G9.6,
F15H10.10, F15H10.12, F15H10.5, F15H10.7, F15H10.8, F15H10.9, F15H9.1, F16A11.1, F16B12.1, F16B12.4, F16B12.5, F16B12.6, F16B12.7, F16B3.3, F16B4.2, F16B4.3, F16B4.4, F16B4.5, F16B4.6, F16B4.7, F16C3.1, F16C3.2, F16C3.3, F16C3.4, F16D3.6,
F16F9.1, F16F9.3, F16F9.4, F16G10.1, F16G10.10, F16G10.11, F16G10.13, F16G10.14, F16G10.15, F16G10.2, F16G10.3, F16G10.5, F16G10.6, F16G10.7, F16G10.8, F16G10.9, F16H6.3, F16H6.4, F16H6.6, F16H6.7, F17A2.13, F17A2.4, F17A9.4, F17A9.5, F17B5.1,
F17B5.10, F17B5.4, F17B5.6, F17B5.8, F17C11.1, F17C11.11, F17C11.12, F17C11.13, F17C11.4, F17C11.6, F17C8.3, F17C8.6, F17C8.7, F17C8.9, F17E5.2, F17E9.15, F17E9.16, F17E9.3, F17E9.4, F17H10.1, F17H10.2, F17H10.4, F18A1.1, F18A1.7, F18A11.3,
F18A11.5, F18A12.2, F18C5.10, F18C5.5, F18E2.15, F18E3.10, F18E3.11, F18E3.12, F18E3.13, F18E9.1, F18E9.3, F18E9.4, F18E9.7, F18E9.8, F18G5.1, F18G5.5, F18G5.6, F18H3.1, F18H3.4, F19B10.1, F19B10.10, F19B10.11, F19B10.13, F19B10.2, F19B10.3,
F19B10.4, F19B10.5, F19B2.5, F19B2.7, F19B6.3, F19C6.3, F19C6.4, F19C6.5, F19C7.2, F19C7.3, F19C7.4, F19C7.5, F19C7.6, F19C7.8, F19D8.2, F19F10.1, F19F10.11, F19G12.1, F19G12.10, F19G12.11, F19G12.4, F19G12.8, F19G12.9, F19H6.5, F20A1.2,
F20A1.4, F20A1.6, F20A1.8, F20B10.3, F20B6.4, F20B6.6, F20B6.7, F20B6.9, F20C5.5, F20C5.6, F20C5.7, F20D1.3, F20D6.1, F20D6.10, F20D6.11, F20D6.2, F20D6.5, F20D6.6, F20E11.17, F20E11.18, F20E11.5, F20E11.7, F20G2.1, F20G2.2, F20G2.3,
F20G2.5, F20G2.6, F20G4.2, F20H11.1, F21A3.11, F21A3.2, F21A3.3, F21A9.1, F21C10.1, F21C10.10, F21C10.11, F21C10.13, F21C10.3, F21C10.4, F21C10.5, F21C10.6, F21C10.7, F21C10.9, F21C3.6, F21C3.7, F21D12.2, F21D12.3, F21D5.4, F21D5.5, F21D5.6,
F21D5.7, F21D5.9, F21D9.1, F21D9.11, F21D9.2, F21E9.2, F21F12.1, F21F3.2, F21F3.4, F21F3.7, F21F8.5, F21G4.1, F21G4.3, F21G4.5, F21H12.2, F21H7.12, F21H7.2, F21H7.5, F22B3.10, F22B3.5, F22B3.7, F22B5.10, F22B5.4, F22B5.5, F22B5.6,
F22B7.1, F22B7.3, F22B7.9, F22B8.3, F22B8.7, F22D3.4, F22D3.5, F22D6.15, F22D6.8, F22D6.9, F22E5.11, F22E5.13, F22E5.2, F22E5.20, F22E5.21, F22E5.6, F22E5.7, F22E5.9, F22F1.2, F22F1.3, F22F4.4, F22F4.5, F22F7.7, F22G12.3, F22G12.4,
F22H10.1, F22H10.3, F22H10.4, F22H10.5, F23A7.1, F23A7.3, F23A7.4, F23A7.8, F23B12.1, F23B12.4, F23B2.10, F23B2.7, F23C8.1, F23C8.11, F23C8.12, F23C8.13, F23C8.3, F23C8.7, F23C8.8, F23D12.1, F23D12.10, F23D12.11, F23D12.2, F23D12.3, F23D12.4,
F23D12.7, F23D12.8, F23F1.2, F23F1.4, F23F1.5, F23F12.12, F23F12.13, F23F12.3, F23G4.1, F23H11.2, F23H11.4, F23H11.7, F23H12.3, F23H12.5, F23H12.7, F25A2.1, F25B3.2, F25B3.4, F25B4.4, F25B4.7, F25B5.3, F25B5.6, F25D1.3, F25D1.5, F25D1.8,
F25E2.3, F25E5.1, F25E5.16, F25E5.5, F25E5.8, F25E5.9, F25F8.1, F25G6.8, F25H2.12, F25H2.3, F25H2.4, F25H5.10, F25H5.7, F25H5.8, F25H8.2, F25H9.2, F26A1.14, F26A1.3, F26A1.4, F26A1.7, F26A1.9, F26A10.2, F26A3.5, F26A3.7, F26B1.1,
F26B1.5, F26B1.8, F26C11.1, F26C11.3, F26C11.4, F26D10.13, F26D11.1, F26D11.12, F26D11.13, F26D11.2, F26D11.4, F26D2.10, F26D2.13, F26D2.14, F26D2.15, F26D2.16, F26D2.3, F26E4.2, F26E4.3, F26E4.4, F26E4.7, F26F12.2, F26F12.3, F26F12.5, F26F2.1,
F26F2.10, F26F2.11, F26F2.2, F26F2.3, F26F2.4, F26F2.5, F26F2.7, F26F2.9, F26F4.2, F26F4.5, F26F4.6, F26F4.8, F26G1.1, F26G1.10, F26G1.11, F26G1.2, F26G1.3, F26G5.1, F26H11.8, F26H9.5, F27B3.5, F27B3.6, F27B3.7, F27B3.8, F27C1.1,
F27C1.13, F27C1.2, F27C1.3, F27C1.4, F27C8.2, F27D4.4, F27D4.6, F27D4.7, F27D4.8, F27D9.12, F27D9.3, F27D9.4, F27D9.7, F27E5.3, F27E5.5, F27E5.7, F27E5.8, F27E5.9, F28A10.10, F28A10.4, F28A10.5, F28A10.7, F28A10.8, F28A10.9, F28B1.2,
F28B1.3, F28B1.4, F28B1.5, F28B1.9, F28B12.1, F28B3.1, F28B3.10, F28B4.1, F28B4.4, F28C1.3, F28C10.1, F28C10.3, F28C10.4, F28C6.10, F28C6.5, F28C6.8, F28D1.6, F28E10.1, F28E10.4, F28F5.4, F28F5.6, F28F8.7, F28F8.9, F28F9.2, F28G4.2,
F28G4.3, F28H1.1, F28H1.4, F28H1.5, F28H6.4, F28H6.7, F28H7.2, F28H7.3, F28H7.8, F29A7.4, F29A7.8, F29B9.1, F29B9.11, F29B9.12, F29B9.5, F29B9.7, F29C12.6, F29C4.4, F29C6.1, F29D10.1, F29D10.2, F29D10.3, F29F11.20, F29G6.1, F29G9.1,
F30A10.11, F30A10.14, F30A10.15, F30A10.2, F30A10.3, F30A10.9, F30F8.1, F30F8.10, F30F8.9, F30H5.3, F30H5.5, F31A3.3, F31A9.2, F31B9.3, F31B9.4, F31C3.6, F31D4.5, F31D4.8, F31D5.2, F31D5.6, F31D5.7, F31E3.12, F31E3.2, F31E3.6, F31E8.1,
F31E8.4, F31E8.5, F31E9.3, F31E9.6, F31F4.1, F31F4.11, F31F4.17, F31F6.2, F31F7.1, F31F7.3, F32A5.4, F32A5.8, F32A7.8, F32B4.1, F32B4.5, F32B4.8, F32B5.1, F32B5.2, F32B5.3, F32B5.6, F32D1.3, F32D1.7, F32D8.11, F32D8.12, F32D8.13,
F32D8.14, F32D8.15, F32D8.2, F32D8.3, F32D8.5, F32D8.7, F32D8.8, F32E10.5, F32E10.8, F32G8.2, F32G8.3, F32H2.10, F32H2.11, F32H2.12, F32H2.6, F32H2.7, F32H2.8, F32H5.1, F32H5.4, F33A8.4, F33A8.7, F33C8.2, F33C8.4, F33D11.1, F33D11.10,
F33D11.2, F33D11.6, F33D11.7, F33D4.4, F33E2.10, F33E2.4, F33E2.7, F33G12.3, F33G12.6, F33G12.7, F33H12.1, F33H2.2, F33H2.3, F33H2.6, F34D10.3, F34D10.4, F34D10.8, F34D10.9, F34D6.1, F34H10.1, F34H10.2, F34H10.3, F34H10.4, F34H10.5, F35A5.1,
F35A5.2, F35A5.8, F35B12.10, F35B12.9, F35B3.1, F35B3.7, F35C11.2, F35C11.3, F35C11.4, F35C11.5, F35C11.6, F35C11.7, F35C12.3, F35C5.1, F35C5.3, F35C8.5, F35C8.8, F35D11.1, F35D11.3, F35D11.4, F35D2.1, F35D2.2, F35D2.3, F35D2.6, F35E12.10,
F35E12.2, F35E12.6, F35E12.9, F35E2.1, F35E2.2, F35E2.5, F35E2.8, F35E8.1, F35E8.10, F35E8.13, F35E8.2, F35E8.4, F35E8.6, F35E8.9, F35F10.1, F35F10.10, F35F10.13, F35F10.14, F35F10.4, F35F10.5, F35F10.6, F35F10.7, F35F11.2, F35G12.12, F35G12.5,
F35G12.7, F35G2.1, F35G2.3, F35G2.5, F35H10.10, F35H10.5, F35H10.6, F35H12.1, F35H12.5, F35H12.6, F35H12.7, F35H8.12, F35H8.2, F35H8.4, F36A2.10, F36A2.11, F36A2.2, F36A2.3, F36A2.7, F36A2.9, F36A4.1, F36A4.11, F36A4.2, F36A4.3, F36A4.4,
F36D1.10, F36D1.12, F36D1.13, F36D1.14, F36D1.15, F36D1.4, F36D1.6, F36D1.8, F36D1.9, F36D3.1, F36D3.14, F36D3.16, F36D3.4, F36D3.5, F36D4.1, F36D4.4, F36D4.5, F36D4.7, F36F12.7, F36F2.1, F36F2.2, F36F2.7, F36F2.8, F36G3.1, F36G3.2,
F36G3.3, F36G9.13, F36G9.3, F36G9.7, F36H1.11, F36H1.12, F36H1.3, F36H12.13, F36H12.14, F36H12.15, F36H12.16, F36H12.3, F36H12.4, F36H12.5, F36H12.9, F36H2.5, F36H5.10, F36H5.12, F36H5.13, F36H5.14, F36H5.4, F36H5.8, F36H5.9, F36H9.1, F36H9.4,
F36H9.5, F36H9.8, F37A4.2, F37A4.4, F37A4.5, F37A8.5, F37B12.1, F37B12.3, F37B4.14, F37C12.10, F37C12.14, F37C12.18, F37C12.21, F37C4.4, F37C4.6, F37C4.7, F37D6.3, F37D6.4, F37H8.5, F38A1.11, F38A1.13, F38A1.15, F38A1.8, F38A5.6, F38A5.8,
F38A6.4, F38A6.5, F38B2.2, F38B2.3, F38B2.6, F38B6.2, F38B6.3, F38B6.4, F38B6.6, F38B6.7, F38B6.8, F38B7.10, F38B7.2, F38B7.3, F38C2.1, F38C2.4, F38E1.10, F38E1.11, F38E1.3, F38E1.6, F38E9.1, F38G1.3, F38H12.5, F38H4.16, F38H4.3,
F38H4.6, F39B2.5, F39C12.1, F39D8.3, F39E9.1, F39E9.14, F39E9.6, F39E9.7, F39F10.3, F39F10.4, F39F10.5, F39G3.3, F39G3.4, F39H11.1, F39H12.1, F39H2.3, F40A3.1, F40A3.2, F40A3.3, F40A3.4, F40A3.6, F40A3.7, F40B5.2, F40C5.1, F40C5.2,
F40D4.12, F40E12.1, F40E12.2, F40E3.3, F40E3.5, F40E3.6, F40E3.7, F40F11.3, F40F12.3, F40F12.9, F40F4.7, F40F8.1, F40F8.12, F40F8.3, F40F8.5, F40F9.10, F40F9.3, F40G12.10, F40G12.11, F40G12.2, F40G12.4, F40G12.5, F40G12.6, F40G12.7, F40G12.9,
F40G9.14, F40G9.15, F40G9.17, F40G9.18, F40G9.5, F40G9.7, F40G9.8, F40H3.1, F40H3.3, F40H3.6, F40H6.2, F40H6.5, F40H6.6, F41B4.1, F41B4.3, F41B5.1, F41B5.12, F41C3.1, F41C3.11, F41C3.2, F41C3.6, F41C3.8, F41C6.2, F41C6.4, F41C6.6,
F41D3.11, F41D3.7, F41D3.8, F41D3.9, F41D9.2, F41E6.1, F41E6.15, F41E6.5, F41E6.7, F41E6.8, F41E7.2, F41E7.9, F41F3.1, F41F3.3, F41F3.8, F41G3.19, F41G3.2, F41G3.3, F41G3.5, F41G3.6, F41G4.7, F41G4.8, F41H10.12, F41H10.3, F41H10.4,
F41H10.5, F41H10.9, F41H8.1, F41H8.2, F42A10.5, F42A10.6, F42A10.7, F42A10.9, F42A6.2, F42A6.5, F42A6.6, F42A8.1, F42A9.11, F42A9.3, F42A9.6, F42A9.7, F42A9.8, F42A9.9, F42C5.3, F42C5.4, F42C5.5, F42C5.6, F42C5.9, F42D1.4, F42E8.1,
F42F12.11, F42F12.14, F42G10.1, F42G2.2, F42G2.5, F42G2.7, F42G4.2, F42G4.5, F42G4.6, F42G8.8, F42H10.2, F42H10.3, F42H10.6, F42H11.1, F43B10.1, F43C1.5, F43C1.7, F43C11.1, F43C11.11, F43C11.2, F43C11.4, F43C11.5, F43C11.6, F43C11.7, F43C11.8,
F43C9.1, F43C9.2, F43D2.3, F43D2.6, F43E12.1, F43E2.1, F43E2.6, F43E2.9, F43G6.10, F43G6.16, F43G6.17, F43G6.4, F43G6.7, F43G6.8, F43G9.13, F43G9.4, F43H9.3, F43H9.4, F44A2.3, F44A2.5, F44A2.7, F44A6.3, F44A6.4, F44A6.5, F44B9.10,
F44B9.2, F44B9.5, F44B9.8, F44B9.9, F44D12.16, F44D12.19, F44D12.2, F44D12.6, F44D12.8, F44E2.10, F44E2.6, F44E2.7, F44E2.8, F44E2.9, F44E5.1, F44E5.2, F44E5.3, F44E5.4, F44E5.5, F44E7.12, F44E7.3, F44E7.4, F44E7.7, F44E7.9, F44F1.6,
F44F4.10, F44F4.15, F44F4.9, F44G3.7, F44G4.1, F44G4.3, F44G4.5, F44G4.6, F44G4.7, F45C12.9, F45D11.14, F45D11.15, F45D11.16, F45D11.5, F45D3.2, F45D3.4, F45E1.1, F45E1.2, F45E1.4, F45E1.5, F45E10.2, F45E12.5, F45E12.6, F45E4.5, F45F2.11,
F45F2.9, F45G2.7, F45G2.8, F45G2.9, F45H10.5, F46A8.11, F46A8.3, F46A8.4, F46A8.5, F46A8.6, F46A8.7, F46A9.1, F46A9.2, F46B3.1, F46B3.14, F46B3.15, F46B3.23, F46B3.7, F46B3.8, F46B3.9, F46B6.10, F46B6.13, F46B6.2, F46B6.4, F46B6.5,
F46B6.6, F46B6.9, F46C3.2, F46C3.6, F46C3.7, F46C5.1, F46C5.2, F46C5.4, F46C5.6, F46C5.7, F46C5.9, F46C8.1, F46C8.3, F46C8.8, F46E10.18, F46E10.2, F46E10.3, F46F11.1, F46F11.11, F46F11.7, F46F11.8, F46F2.4, F46F2.5, F46F3.3, F46F5.10,
F46F5.11, F46F5.12, F46F5.15, F46F5.16, F46F5.4, F46F5.5, F46F5.8, F46G10.1, F46G10.2, F46G10.4, F46G11.2, F46G11.4, F46G11.6, F46H5.2, F46H5.4, F46H5.5, F46H5.7, F46H6.5, F47B10.3, F47B10.4, F47B10.6, F47B3.1, F47B3.2, F47B3.3, F47B3.5,
F47B3.6, F47B3.7, F47B7.2, F47B7.3, F47B7.5, F47B8.1, F47B8.10, F47B8.14, F47B8.2, F47B8.3, F47B8.4, F47B8.5, F47B8.8, F47C12.1, F47C12.11, F47C12.12, F47C12.6, F47C12.8, F47D12.3, F47D12.6, F47D12.7, F47D2.11, F47E1.1, F47E1.17, F47E1.2,
F47E1.4, F47E1.5, F47F2.1, F47F2.2, F47F2.3, F47F6.4, F47G3.1, F47G3.3, F47G3.4, F47G4.4, F47G4.5, F47G6.3, F47G9.4, F47G9.6, F47H4.2, F48A11.2, F48A11.4, F48A9.1, F48A9.2, F48B9.1, F48B9.3, F48B9.8, F48C1.11, F48C1.5, F48C1.8,
F48C1.9, F48C5.2, F48D6.4, F48E3.2, F48E3.6, F48E8.2, F48E8.3, F48E8.8, F48F5.6, F48F7.3, F48F7.5, F48F7.6, F48G7.12, F48G7.13, F48G7.4, F48G7.5, F48G7.7, F48G7.8, F49A5.10, F49B2.3, F49B2.6, F49B2.7, F49C12.1, F49C12.11, F49C12.12,
F49C12.2, F49C12.3, F49C12.4, F49C12.6, F49C12.7, F49C12.9, F49C5.10, F49C5.11, F49C5.12, F49C5.3, F49C5.5, F49C5.7, F49C5.9, F49D11.10, F49D11.11, F49D11.2, F49D11.3, F49D11.4, F49D11.6, F49D11.7, F49E10.2, F49E10.4, F49E11.2, F49E11.7, F49E11.8
